# Bictegravir

Organism: Homo sapiens
Source: Probes & Drugs

Targets (4):
- POU2F2 (POU class 2 homeobox 2): biochemical pActivity 6.31
- INTU (inturned planar cell polarity protein): biochemical pActivity 8.51
- ERVW-4 (endogenous retrovirus group W member 4): antagonist
- SLC22A2 (solute carrier family 22 member 2): biochemical pActivity 6.31; cellular pActivity 6.31
